Organism: Mus musculus
Source: Alliance of Genome Resources curated wild-type expression (part 2 of 2)
Aspect: anatomical structure

Genes expressed here, continued:
- Lhx9: (TS22, RNA in situ) PMID:14681479; (TS22, RNA in situ) PMID:17953485
- Lig1: (TS22, RNA in situ) PMID:14681479
- Lix1: (TS22, RNA in situ) PMID:14681479
- Llgl1: (TS22, RNA in situ) PMID:14681479
- Lmo1 (LIM domain only 1): (TS22, RNA in situ) PMID:14681479
- Lmo2: (TS22, RNA in situ) PMID:14681479
- Lrig1: (TS22, RNA in situ) PMID:14681479
- Lrp5: (TS22, RNA in situ) PMID:14681479; (TS22, RNA in situ) PMID:17953485
- Lrrc3: (TS22, RNA in situ) PMID:14681479
- Lsamp: (TS22, RNA in situ) PMID:14681479
- Lss: (TS22, RNA in situ) PMID:14681479
- Macroh2a1: (TS22, RNA in situ) PMID:14681479
- Mageh1: (TS22, RNA in situ) PMID:14681479
- Man1a2: (TS22, RNA in situ) PMID:14681479
- Man2b1: (TS22, RNA in situ) PMID:14681479
- Manba: (TS22, RNA in situ) PMID:14681479
- Maoa: (TS22, RNA in situ) PMID:14681479
- Map2k1: (TS22, RNA in situ) PMID:14681479
- Map2k2 (mitogen-activated protein kinase kinase 2): (TS22, RNA in situ) PMID:14681479
- Map2k3: (TS22, RNA in situ) PMID:14681479
- Map2k4: (TS22, RNA in situ) PMID:14681479
- Map2k6: (TS22, RNA in situ) PMID:14681479
- Map3k12: (TS22, RNA in situ) PMID:14681479
- Map3k14: (TS22, RNA in situ) PMID:14681479
- Map3k2: (TS22, RNA in situ) PMID:14681479
- Map3k5: (TS22, RNA in situ) PMID:14681479
- Map4k3: (TS22, RNA in situ) PMID:14681479
- Mapk1: (TS22, RNA in situ) PMID:14681479
- Mapk10: (TS23, RNA in situ) PMID:21267068
- Mapk6: (TS22, RNA in situ) PMID:14681479
- Mapk8: (TS23, RNA in situ) PMID:21267068
- Mapk8ip2: (TS22, RNA in situ) PMID:14681479
- Mapk9: (TS23, RNA in situ) PMID:21267068
- Mapkbp1 (mitogen-activated protein kinase binding protein 1): (TS22, RNA in situ) PMID:14681479
- Marcksl1: (TS22, RNA in situ) PMID:14681479
- Mars1: (TS22, RNA in situ) PMID:14681479
- Mau2: (TS22, RNA in situ) PMID:14681479
- Mccc1: (TS22, RNA in situ) PMID:14681479
- Mcm5: (TS22, RNA in situ) PMID:14681479
- Mcm7: (TS22, RNA in situ) PMID:14681479
- Mdh1 (malate dehydrogenase 1, NAD (soluble)): (TS22, RNA in situ) PMID:14681479
- Mdh2: (TS22, RNA in situ) PMID:14681479
- Mecom: (TS22, RNA in situ) PMID:14681479
- Mecp2: (TS22, RNA in situ) PMID:14681479
- Meis2: (TS22, RNA in situ) PMID:14681479
- Melk: (TS22, RNA in situ) PMID:14681479
- Memo1: (TS22, RNA in situ) PMID:14681479
- Mgat3 (mannoside acetylglucosaminyltransferase 3): (TS22, RNA in situ) PMID:14681479
- Mgat4b: (TS22, RNA in situ) PMID:14681479
- Mgat5: (TS22, RNA in situ) PMID:14681479
- Mgst1: (TS22, RNA in situ) PMID:14681479
- Mid2: (TS22, RNA in situ) PMID:14681479
- Mif: (TS22, RNA in situ) PMID:14681479
- Mir9-2hg: (TS22, RNA in situ) PMID:14681479
- Mitf: (TS23, RNA in situ) PMID:21267068
- Mki67: (TS22, RNA in situ) PMID:14681479
- Mknk1: (TS22, RNA in situ) PMID:14681479
- Mlycd: (TS22, RNA in situ) PMID:14681479
- Mpl: (TS27, immunohistochemistry) PMID:20667107; (TS26, immunohistochemistry) PMID:20667107; 1 more
- Ms4a3: (TS23, immunohistochemistry) PMID:15704002
- Msmo1 (methylsterol monoxygenase 1): (TS22, RNA in situ) PMID:14681479
- Mtcl3: (TS22, RNA in situ) PMID:14681479
- Mtmr1: (TS22, RNA in situ) PMID:14681479
- Mtmr7: (TS22, RNA in situ) PMID:14681479
- Mtpn: (TS22, RNA in situ) PMID:14681479
- Mupc: (TS22, RNA in situ) PMID:14681479
- Mvk: (TS22, RNA in situ) PMID:14681479
- Myb (Myb proto-oncogene, transcription factor): (TS22, RNA in situ) PMID:14681479
- Mylip: (TS22, RNA in situ) PMID:14681479
- Nars1: (TS22, RNA in situ) PMID:14681479
- Ncam2: (TS22, RNA in situ) PMID:14681479
- Ndn: (TS22, RNA in situ) PMID:14681479
- Ndrg2 (N-myc downstream regulated gene 2): (TS22, RNA in situ) PMID:14681479
- Ndufa13: (TS22, RNA in situ) PMID:14681479
- Ndufa2: (TS22, RNA in situ) PMID:14681479
- Ndufs1: (TS22, RNA in situ) PMID:14681479
- Ndufs2: (TS22, RNA in situ) PMID:14681479
- Ndufs4: (TS22, RNA in situ) PMID:14681479
- Necab2: (TS22, RNA in situ) PMID:34321999
- Nefm: (TS23, immunohistochemistry) PMID:35727300
- Negr1: (TS22, RNA in situ) PMID:14681479
- Nek6: (TS22, RNA in situ) PMID:14681479
- Nek7: (TS22, RNA in situ) PMID:14681479
- Neo1: (TS22, RNA in situ) PMID:14681479
- Neurod1: (TS22, RNA in situ) PMID:14681479; (TS22, RNA in situ) PMID:17953485
- Neurod4: (TS22, RNA in situ) PMID:17953485; (TS22, RNA in situ) PMID:14681479
- Neurod6: (TS22, RNA in situ) PMID:14681479; (TS22, RNA in situ) PMID:17953485
- Neurog1: (TS22, RNA in situ) PMID:14681479; (TS22, RNA in situ) PMID:17953485
- Neurog2: (TS22, RNA in situ) PMID:14681479; (TS22, RNA in situ) PMID:17953485
- Neurog3: (TS22, RNA in situ) PMID:14681479
- Nf2: (TS22, RNA in situ) PMID:14681479
- Nfia: (TS22, RNA in situ) PMID:14681479
- Ngfr: (TS22, RNA in situ) PMID:14681479
- Nipbl: (TS22, RNA in situ) PMID:14681479
- Nkd1: (TS23, RNA in situ) PMID:21267068
- Nkx2-4 (NK2 homeobox 4): (TS22, RNA in situ) PMID:14681479
- Nmnat2 (nicotinamide nucleotide adenylyltransferase 2): (TS22, RNA in situ) PMID:14681479
- Nos1: (TS22, RNA in situ) PMID:14681479; (TS25, immunohistochemistry) PMID:22262671
- Nos3 (nitric oxide synthase 3, endothelial cell): (TS22, RNA in situ) PMID:14681479
- Notch3: (TS22, RNA in situ) PMID:14681479
- Nova1: (TS28, RT-PCR) PMID:22258141
- Npnt: (TS24, RNA in situ) PMID:11546798
- Npr2: (TS22, RNA in situ) PMID:14681479
- Npy (neuropeptide Y): (TS23, RNA in situ) PMID:21267068
- Nr1d2: (TS22, RNA in situ) PMID:14681479
- Nr2e1: (TS22, RNA in situ) PMID:17953485; (TS22, RNA in situ) PMID:14681479
- Nr2f1: (TS22, RNA in situ) PMID:8183930; (TS26, RNA in situ) PMID:8183930
- Nr2f2 (nuclear receptor subfamily 2, group F, member 2): (TS22, RNA in situ) PMID:14681479; (TS22, RNA in situ) PMID:8183930; 1 more
- Nr2f6: (TS22, RNA in situ) PMID:14681479
- Nr4a2: (TS22, RNA in situ) PMID:14681479
- Nrcam: (TS22, RNA in situ) PMID:14681479
- Nrip1: (TS22, RNA in situ) PMID:14681479
- Nt5c2: (TS22, RNA in situ) PMID:14681479
- Nt5c3: (TS22, RNA in situ) PMID:14681479
- Nt5m: (TS22, RNA in situ) PMID:14681479
- Ntan1: (TS22, RNA in situ) PMID:14681479
- Ntm (neurotrimin): (TS22, RNA in situ) PMID:14681479
- Ntrk3 (neurotrophic tyrosine kinase, receptor, type 3): (TS22, RNA in situ) PMID:14681479
- Nudc (nudC nuclear distribution protein): (TS22, RNA in situ) PMID:14681479
- Nudt2: (TS22, RNA in situ) PMID:14681479
- Nudt21: (TS22, RNA in situ) PMID:14681479
- Oat: (TS22, RNA in situ) PMID:14681479
- Ocln: (TS22, RNA in situ) PMID:14681479
- Odc1: (TS22, RNA in situ) PMID:14681479
- Ogdh: (TS22, RNA in situ) PMID:14681479
- Ogt: (TS22, RNA in situ) PMID:14681479
- Onecut3: (TS22, RNA in situ) PMID:14681479
- Os9: (TS22, RNA in situ) PMID:14681479
- Otx1: (TS22, RNA in situ) PMID:17953485; (TS22, RNA in situ) PMID:14681479
- Otx2: (TS22, RNA in situ) PMID:14681479
- P3h4: (TS22, RNA in situ) PMID:14681479
- Pafah1b1: (TS22, RNA in situ) PMID:14681479
- Pafah1b2: (TS22, RNA in situ) PMID:14681479
- Pak1: (TS22, RNA in situ) PMID:14681479
- Pak4: (TS22, RNA in situ) PMID:14681479
- Pank4: (TS22, RNA in situ) PMID:14681479
- Papola: (TS22, RNA in situ) PMID:14681479
- Parva: (TS22, RNA in situ) PMID:14681479
- Parvb: (TS22, RNA in situ) PMID:14681479
- Pax3: (TS23, RNA in situ) PMID:21267068
- Pax6: (TS22, immunohistochemistry) PMID:11731235; (TS28, immunohistochemistry) PMID:11731235; 3 more
- Pax7: (TS22, RNA in situ) PMID:14681479; (TS22, RNA in situ) PMID:17953485
- Paxbp1: (TS22, RNA in situ) PMID:14681479
- Pbk: (TS22, RNA in situ) PMID:14681479
- Pbx3: (TS23, RNA in situ) PMID:16434237
- Pcbp3: (TS22, RNA in situ) PMID:14681479
- Pcca (propionyl-Coenzyme A carboxylase, alpha polypeptide): (TS22, RNA in situ) PMID:14681479
- Pcdh17: (TS22, RNA in situ) PMID:14681479
- Pcdh9 (protocadherin 9): (TS22, RNA in situ) PMID:14681479
- Pcdha: (TS22, RNA in situ) PMID:14681479
- Pcdhg: (TS22, RNA in situ) PMID:14681479
- Pcp4: (TS22, RNA in situ) PMID:14681479
- Pcsk1: (TS22, RNA in situ) PMID:14681479
- Pcsk1n: (TS22, RNA in situ) PMID:14681479
- Pcx: (TS22, RNA in situ) PMID:14681479
- Pcyt1b: (TS22, RNA in situ) PMID:14681479
- Pcyt2: (TS22, RNA in situ) PMID:14681479
- Pde1a: (TS22, RNA in situ) PMID:14681479
- Pde1b: (TS22, RNA in situ) PMID:14681479; (TS22, RNA in situ) PMID:17953485
- Pde2a: (TS22, RNA in situ) PMID:14681479
- Pde4a: (TS22, RNA in situ) PMID:14681479
- Pde4b: (TS22, RNA in situ) PMID:14681479
- Pde4d: (TS22, RNA in situ) PMID:14681479
- Pde4dip: (TS22, RNA in situ) PMID:14681479
- Pde5a: (TS22, RNA in situ) PMID:14681479
- Pde6d (phosphodiesterase 6D, cGMP-specific, rod, delta): (TS22, RNA in situ) PMID:14681479
- Pde7a (phosphodiesterase 7A): (TS22, RNA in situ) PMID:14681479
- Pde8b: (TS22, RNA in situ) PMID:14681479
- Pde9a: (TS22, RNA in situ) PMID:14681479
- Pdgfra: (TS22, RNA in situ) PMID:14681479
- Pdha2: (TS22, RNA in situ) PMID:14681479
- Pdk3: (TS22, RNA in situ) PMID:14681479
- Pds5b: (TS22, RNA in situ) PMID:14681479
- Pdxk: (TS22, RNA in situ) PMID:14681479
- Pdxp: (TS22, RNA in situ) PMID:14681479
- Penk (preproenkephalin): (TS22, RNA in situ) PMID:14681479
- Per2: (TS22, RNA in situ) PMID:14681479
- Pex14 (peroxisomal biogenesis factor 14): (TS22, RNA in situ) PMID:14681479
- Pfkfb3: (TS22, RNA in situ) PMID:14681479
- Pfkfb4: (TS22, RNA in situ) PMID:14681479
- Pfkl: (TS22, RNA in situ) PMID:14681479
- Pfkm: (TS22, RNA in situ) PMID:14681479
- Pfkp: (TS22, RNA in situ) PMID:14681479
- Pgam1: (TS22, RNA in situ) PMID:14681479
- Pgam2: (TS22, RNA in situ) PMID:14681479
- Pgk1: (TS22, RNA in situ) PMID:14681479
- Pgm2l1: (TS22, RNA in situ) PMID:14681479
- Pgrmc1 (progesterone receptor membrane component 1): (TS22, RNA in situ) PMID:14681479
- Phc1: (TS22, RNA in situ) PMID:14681479
- Pi4ka: (TS22, RNA in situ) PMID:14681479
- Pigq: (TS22, RNA in situ) PMID:14681479
- Pik3c2b (phosphatidylinositol-4-phosphate 3-kinase catalytic subunit type 2 beta): (TS22, RNA in situ) PMID:14681479
- Pik3r3: (TS22, RNA in situ) PMID:14681479
- Pip5k1a: (TS22, RNA in situ) PMID:14681479
- Pip5k1c: (TS22, RNA in situ) PMID:14681479
- Pisd: (TS22, RNA in situ) PMID:14681479
- Pitx2: (TS24, RNA in situ) PMID:9026314; (TS22, RNA in situ) PMID:14681479
- Pkia: (TS22, RNA in situ) PMID:14681479
- Pkm: (TS22, RNA in situ) PMID:14681479
- Pla2g12a: (TS22, RNA in situ) PMID:14681479
- Pla2g4e: (TS22, RNA in situ) PMID:14681479
- Pla2g5: (TS22, RNA in situ) PMID:14681479
- Pla2g7: (TS22, RNA in situ) PMID:14681479
- Plcb1: (TS22, RNA in situ) PMID:14681479
- Plcb3: (TS22, RNA in situ) PMID:14681479
- Plcb4: (TS22, RNA in situ) PMID:14681479
- Plcd3: (TS22, RNA in situ) PMID:14681479
- Plcg1: (TS23, RNA in situ) PMID:21267068
- Plcl2: (TS22, RNA in situ) PMID:14681479
- Pld1: (TS22, RNA in situ) PMID:14681479
- Pld3: (TS22, RNA in situ) PMID:14681479
- Plk2: (TS22, RNA in situ) PMID:14681479
- Plod1: (TS22, RNA in situ) PMID:14681479
- Plxna3: (TS22, RNA in situ) PMID:14681479
- Plxnb1: (TS22, RNA in situ) PMID:14681479
- Plxnc1: (TS22, RNA in situ) PMID:14681479; (TS22, RNA in situ) PMID:17953485
- Pmel: (TS22, RNA in situ) PMID:14681479
- Pnck: (TS22, RNA in situ) PMID:14681479; (TS22, RNA in situ) PMID:17953485
- Pnp: (TS22, RNA in situ) PMID:14681479
- Pnpo: (TS22, RNA in situ) PMID:14681479
- Pnrc1: (TS22, RNA in situ) PMID:14681479
- Pofut2: (TS22, RNA in situ) PMID:14681479
- Pold1: (TS22, RNA in situ) PMID:14681479
- Pold3: (TS22, RNA in situ) PMID:14681479
- Polr1d: (TS22, RNA in situ) PMID:14681479
- Polr3k: (TS22, RNA in situ) PMID:14681479
- Por: (TS22, RNA in situ) PMID:14681479
- Porcn: (TS23, RNA in situ) PMID:21267068
- Pou3f3: (TS22, RNA in situ) PMID:14681479
- Pou3f4: (TS22, RNA in situ) PMID:17953485; (TS22, RNA in situ) PMID:14681479
- Pou4f1: (TS27, immunohistochemistry) PMID:8645597
- Ppox: (TS22, RNA in situ) PMID:14681479
- Ppp2ca: (TS22, RNA in situ) PMID:14681479
- Ppp3ca: (TS23, RNA in situ) PMID:21267068
- Ppt1: (TS22, RNA in situ) PMID:14681479
- Prdx1: (TS22, RNA in situ) PMID:14681479
- Prkaca (protein kinase, cAMP dependent, catalytic, alpha): (TS22, RNA in situ) PMID:14681479
- Prkacb: (TS22, RNA in situ) PMID:14681479
- Prkag2: (TS22, RNA in situ) PMID:14681479
- Prkar1b: (TS22, RNA in situ) PMID:14681479
- Prkcz: (TS22, RNA in situ) PMID:14681479
- Prmt2: (TS22, RNA in situ) PMID:14681479
- Prox1: (TS22, immunohistochemistry) PMID:17117441; (TS24, RNA in situ) PMID:17117441; 2 more
- Prrx1: (TS22, RNA in situ) PMID:14681479
- Prrx2: (TS22, RNA in situ) PMID:14681479
- Prss43: (TS23, RNA in situ) PMID:21267068
- Psap: (TS22, RNA in situ) PMID:14681479
- Psmc3: (TS22, RNA in situ) PMID:14681479
- Ptbp2: (TS22, RNA in situ) PMID:14681479
- Ptdss1: (TS22, RNA in situ) PMID:14681479
- Pten: (TS22, RNA in situ) PMID:14681479
- Ptges (prostaglandin E synthase): (TS22, RNA in situ) PMID:14681479
- Ptgis: (TS22, RNA in situ) PMID:14681479
- Ptgs1: (TS22, RNA in situ) PMID:14681479
- Ptprd: (TS22, RNA in situ) PMID:14681479
- Ptprm: (TS22, RNA in situ) PMID:14681479
- Ptprt: (TS22, RNA in situ) PMID:14681479; (TS22, RNA in situ) PMID:17953485
- Ptpru: (TS22, RNA in situ) PMID:14681479
- Qtrt1: (TS22, RNA in situ) PMID:14681479
- Rara: (TS22, RNA in situ) PMID:14681479
- Rars1: (TS22, RNA in situ) PMID:14681479
- Rbm4: (TS22, RNA in situ) PMID:14681479
- Rcan1: (TS24, RNA in situ) PMID:11231093; (TS22, RNA in situ) PMID:14681479; 1 more
- Rdh13: (TS22, RNA in situ) PMID:14681479
- Rec8: (TS22, RNA in situ) PMID:14681479
- Reln: (TS22, RNA in situ) PMID:14681479
- Rev3l: (TS22, RNA in situ) PMID:14681479
- Rfx7: (TS22, RNA in situ) PMID:14681479
- Rgma: (TS22, RNA in situ) PMID:15053976
- Rnaset2a: (TS22, RNA in situ) PMID:14681479
- Rnaset2b: (TS22, RNA in situ) PMID:14681479
- Rnf11: (TS22, RNA in situ) PMID:14681479
- Rnf149: (TS22, RNA in situ) PMID:14681479
- Rpp14: (TS22, RNA in situ) PMID:14681479
- Rpp25: (TS22, RNA in situ) PMID:14681479
- Rps6ka2 (ribosomal protein S6 kinase A2): (TS22, RNA in situ) PMID:14681479
- Rrm1: (TS22, RNA in situ) PMID:14681479
- Rsph1: (TS22, RNA in situ) PMID:14681479
- Rtn2: (TS22, RNA in situ) PMID:14681479
- Runx1t1: (TS22, RNA in situ) PMID:14681479
- Rxrg: (TS22, RNA in situ) PMID:14681479
- Ryk: (TS22, RNA in situ) PMID:14681479
- S100a10 (S100 calcium binding protein A10 (calpactin)): (TS22, RNA in situ) PMID:14681479
- Sall1: (TS23, RNA in situ) PMID:21267068
- Sat1 (spermidine/spermine N1-acetyl transferase 1): (TS22, RNA in situ) PMID:14681479
- Sbk1: (TS22, RNA in situ) PMID:14681479
- Scg2: (TS22, RNA in situ) PMID:14681479
- Sdha: (TS22, RNA in situ) PMID:14681479
- Sdhb: (TS22, RNA in situ) PMID:14681479
- Sdhc: (TS22, RNA in situ) PMID:14681479
- Sem1: (TS22, RNA in situ) PMID:14681479
- Sema3a: (TS22, RNA in situ) PMID:14681479
- Sema3c: (TS22, RNA in situ) PMID:14681479
- Sema5a: (TS22, RNA in situ) PMID:14681479
- Sema7a: (TS22, RNA in situ) PMID:14681479
- Septin5: (TS22, RNA in situ) PMID:14681479
- Sertad4b: (TS22, RNA in situ) PMID:14681479
- Setd5: (TS22, RNA in situ) PMID:14681479
- Sfn: (TS22, RNA in situ) PMID:14681479
- Sfrp1: (TS23, RNA in situ) PMID:21267068; (TS22, RNA in situ) PMID:14681479
- Sfrp2: (TS22, RNA in situ) PMID:14681479; (TS23, RNA in situ) PMID:21267068
- Sgk3 (serum/glucocorticoid regulated kinase 3): (TS22, RNA in situ) PMID:14681479
- Sgpl1: (TS22, RNA in situ) PMID:14681479
- Sh3bgr: (TS22, RNA in situ) PMID:14681479
- Siah1b: (TS22, RNA in situ) PMID:14681479
- Sik1: (TS22, RNA in situ) PMID:14681479
- Six3: (TS22, RNA in situ) PMID:14681479; (TS23, RNA in situ) PMID:21267068
- Slc12a9: (TS22, RNA in situ) PMID:14681479
- Slc14a2: (TS22, RNA in situ) PMID:14681479
- Slc16a14: (TS22, RNA in situ) PMID:14681479
- Slc17a6: (TS23, RNA in situ) PMID:21267068
- Slc19a1: (TS22, RNA in situ) PMID:14681479
- Slc20a1 (solute carrier family 20, member 1): (TS22, RNA in situ) PMID:14681479
- Slc22a17 (solute carrier family 22 (organic cation transporter), member 17): (TS22, RNA in situ) PMID:14681479
- Slc22a8: (TS22, RNA in situ) PMID:14681479
- Slc25a22: (TS22, RNA in situ) PMID:14681479
- Slc25a3: (TS22, RNA in situ) PMID:14681479
- Slc27a1: (TS22, RNA in situ) PMID:14681479
- Slc27a3: (TS22, RNA in situ) PMID:14681479
- Slc2a12: (TS22, RNA in situ) PMID:14681479
- Slc30a1: (TS22, RNA in situ) PMID:14681479
- Slc31a1: (TS22, RNA in situ) PMID:14681479
- Slc32a1: (TS22, RNA in situ) PMID:14681479
- Slc38a10: (TS22, RNA in situ) PMID:14681479
- Slc39a1: (TS22, RNA in situ) PMID:14681479
- Slc39a12: (TS22, RNA in situ) PMID:14681479
- Slc39a3: (TS22, RNA in situ) PMID:14681479
- Slc3a1: (TS22, RNA in situ) PMID:14681479
- Slc41a3: (TS22, RNA in situ) PMID:14681479
- Slc4a10: (TS22, RNA in situ) PMID:14681479
- Slc4a3: (TS22, RNA in situ) PMID:14681479
- Slc4a8: (TS22, RNA in situ) PMID:14681479
- Slc5a3: (TS22, RNA in situ) PMID:14681479
- Slc67a1: (TS22, RNA in situ) PMID:14681479
- Slc6a1: (TS22, RNA in situ) PMID:14681479; (TS22, RNA in situ) PMID:17953485
- Slc6a8: (TS22, RNA in situ) PMID:14681479
- Slc7a4 (solute carrier family 7 (cationic amino acid transporter, y+ system), member 4): (TS22, RNA in situ) PMID:14681479
- Slc8a1: (TS22, RNA in situ) PMID:14681479
- Slit2: (TS22, RNA in situ) PMID:14681479
- Smad1: (TS22, RNA in situ) PMID:14681479
- Smarca4: (TS22, RNA in situ) PMID:14681479
- Smc4: (TS22, RNA in situ) PMID:14681479
- Smim11: (TS22, RNA in situ) PMID:14681479
- Smpd1 (sphingomyelin phosphodiesterase 1, acid lysosomal): (TS22, RNA in situ) PMID:14681479
- Smpd2: (TS22, RNA in situ) PMID:14681479
- Smpd3: (TS22, RNA in situ) PMID:14681479
- Snx30: (TS22, RNA in situ) PMID:14681479
- Sod1: (TS22, RNA in situ) PMID:14681479
- Sod2: (TS22, RNA in situ) PMID:14681479
- Son: (TS22, RNA in situ) PMID:14681479
- Sox11: (TS22, RNA in situ) PMID:14681479
- Sox3: (TS22, RNA in situ) PMID:14681479
- Sox4: (TS22, RNA in situ) PMID:14681479
- Sox9: (TS22, RNA in situ) PMID:14681479
- Spast: (TS22, RNA in situ) PMID:14681479
- Spdef: (TS22, RNA in situ) PMID:14681479
- Spi1: (TS22, RNA in situ) PMID:14681479
- Srebf1: (TS22, RNA in situ) PMID:14681479
- Srgap3: (TS22, RNA in situ) PMID:14681479
- Srgn: (TS23, RNA in situ) PMID:21267068
- Srpk1: (TS22, RNA in situ) PMID:14681479
- Sst: (TS22, RNA in situ) PMID:17953485; (TS22, RNA in situ) PMID:14681479
- St3gal1: (TS22, RNA in situ) PMID:14681479
- St6gal1: (TS22, RNA in situ) PMID:14681479
- St6galnac5: (TS22, RNA in situ) PMID:14681479
- St8sia1: (TS22, RNA in situ) PMID:14681479
- Stk25: (TS22, RNA in situ) PMID:14681479
- Stmn3: (TS22, RNA in situ) PMID:14681479
- Stmn4: (TS22, RNA in situ) PMID:14681479
- Sucla2 (succinate-Coenzyme A ligase, ADP-forming, beta subunit): (TS22, RNA in situ) PMID:14681479
- Suclg1: (TS22, RNA in situ) PMID:14681479
- Suclg2: (TS22, RNA in situ) PMID:14681479
- Sult2b1: (TS22, RNA in situ) PMID:14681479
- Suox: (TS22, RNA in situ) PMID:14681479
- Sv2a: (TS22, RNA in situ) PMID:14681479; (TS28, immunohistochemistry) PMID:23937191; 3 more
- Sv2b: (TS22, RNA in situ) PMID:14681479
- Svop (SV2 related protein): (TS22, RNA in situ) PMID:14681479
- Syncrip: (TS22, RNA in situ) PMID:14681479
- Syne1: (TS22, RNA in situ) PMID:14681479
- Syne2: (TS22, RNA in situ) PMID:14681479
- Synj1: (TS22, RNA in situ) PMID:14681479
- Syt1: (TS22, RNA in situ) PMID:14681479
- Syt10: (TS22, RNA in situ) PMID:14681479
- Syt11: (TS22, RNA in situ) PMID:14681479
- Syt13 (synaptotagmin XIII): (TS22, RNA in situ) PMID:14681479
- Syt3: (TS22, RNA in situ) PMID:14681479
- Syt4: (TS22, RNA in situ) PMID:14681479
- Syt5: (TS22, RNA in situ) PMID:14681479
- Syt6: (TS22, RNA in situ) PMID:14681479; (TS22, RNA in situ) PMID:17953485
- Syt7: (TS22, RNA in situ) PMID:14681479
- Tab2: (TS22, RNA in situ) PMID:14681479
- Tac1: (TS22, RNA in situ) PMID:17953485; (TS22, RNA in situ) PMID:14681479
- Tacr3: (TS22, RNA in situ) PMID:14681479
- Tal1: (TS24, RNA in situ) PMID:31872525
- Tars1: (TS22, RNA in situ) PMID:14681479
- Tbk1: (TS22, RNA in situ) PMID:14681479
- Tcf12 (transcription factor 12): (TS22, RNA in situ) PMID:14681479
- Tcf4: (TS22, RNA in situ) PMID:14681479; (TS23, RNA in situ) PMID:21267068
- Tcf7l1: (TS23, RNA in situ) PMID:21267068; (TS22, RNA in situ) PMID:14681479
- Tcf7l2: (TS24, RNA in situ) PMID:31872525; (TS22, RNA in situ) PMID:17953485; 1 more
- Tecpr1: (TS22, RNA in situ) PMID:17953485
- Tecr: (TS22, RNA in situ) PMID:14681479
- Tenm1 (teneurin transmembrane protein 1): (TS22, RNA in situ) PMID:14681479
- Tenm2: (TS22, RNA in situ) PMID:14681479; (TS22, RNA in situ) PMID:17953485
- Tenm3: (TS22, RNA in situ) PMID:14681479
- Tesk2: (TS22, RNA in situ) PMID:14681479
- Tgm3: (TS22, RNA in situ) PMID:14681479
- Tgtp1: (TS22, RNA in situ) PMID:14681479
- Tgtp2: (TS22, RNA in situ) PMID:14681479
- Thra: (TS22, RNA in situ) PMID:14681479
- Tkt: (TS22, RNA in situ) PMID:14681479
- Tle1: (TS22, RNA in situ) PMID:14681479
- Tle3: (TS22, RNA in situ) PMID:14681479
- Tle4: (TS23, RNA in situ) PMID:21267068
- Tle5 (TLE family member 5, transcriptional modulator): (TS22, RNA in situ) PMID:14681479; (TS23, RNA in situ) PMID:21267068
- Tm7sf3: (TS22, RNA in situ) PMID:14681479
- Tmeff1: (TS22, RNA in situ) PMID:14681479
- Tmem131l: (TS22, RNA in situ) PMID:17953485; (TS22, RNA in situ) PMID:14681479
- Tmem176b: (TS22, RNA in situ) PMID:14681479
- Tmem50b: (TS22, RNA in situ) PMID:14681479
- Tmod3: (TS22, RNA in situ) PMID:14681479
- Tnrc6a: (TS22, RNA in situ) PMID:14681479
- Tomm70a: (TS22, RNA in situ) PMID:14681479
- Top2a (topoisomerase (DNA) II alpha): (TS22, RNA in situ) PMID:14681479
- Tpi1: (TS22, RNA in situ) PMID:14681479
- Traf4: (TS22, RNA in situ) PMID:14681479
- Trappc10: (TS22, RNA in situ) PMID:14681479
- Trhr: (TS22, RNA in situ) PMID:14681479
- Trim25: (TS22, RNA in situ) PMID:14681479
- Trim9: (TS22, RNA in situ) PMID:14681479; (TS22, RNA in situ) PMID:17953485
- Trit1: (TS22, RNA in situ) PMID:14681479
- Trp53inp1: (TS22, RNA in situ) PMID:14681479
- Tsc22d1: (TS22, RNA in situ) PMID:14681479
- Tspan5: (TS22, RNA in situ) PMID:11472858; (TS24, RNA in situ) PMID:11472858; 1 more
- Ttc3: (TS22, RNA in situ) PMID:14681479
- Ttyh1: (TS22, RNA in situ) PMID:17953485; (TS22, RNA in situ) PMID:14681479
- Tubb4a: (TS22, RNA in situ) PMID:14681479
- Twf1: (TS22, RNA in situ) PMID:14681479
- Txnip: (TS22, RNA in situ) PMID:14681479
- Ube2k: (TS22, RNA in situ) PMID:14681479
- Ube3b: (TS22, RNA in situ) PMID:14681479
- Ube3c: (TS22, RNA in situ) PMID:14681479
- Ube4b: (TS22, RNA in situ) PMID:14681479
- Uchl1: (TS22, RNA in situ) PMID:14681479
- Ulk2: (TS22, RNA in situ) PMID:14681479
- Unc5b: (TS22, RNA in situ) PMID:10908620
- Uncx: (TS22, RNA in situ) PMID:14681479
- Uqcrc1: (TS22, RNA in situ) PMID:14681479
- Uqcrh: (TS22, RNA in situ) PMID:14681479
- Vamp2: (TS22, RNA in situ) PMID:14681479
- Vdac2: (TS22, RNA in situ) PMID:14681479
- Vim: (TS22, RNA in situ) PMID:14681479
- Vldlr: (TS22, RNA in situ) PMID:14681479
- Vps26c: (TS22, RNA in situ) PMID:14681479
- Wif1: (TS23, RNA in situ) PMID:21267068; (TS27, RNA in situ) PMID:18586116; 3 more
- Wnk1: (TS22, RNA in situ) PMID:14681479
- Wnt10b: (TS23, RNA in situ) PMID:21267068; (TS22, RNA in situ) PMID:14681479
- Wnt2b: (TS22, RNA in situ) PMID:14681479; (TS22, RNA in situ) PMID:17953485; 1 more
- Wnt3: (TS22, RNA in situ) PMID:17953485; (TS22, RNA in situ) PMID:14681479; 1 more
- Wnt3a: (TS22, RNA in situ) PMID:17953485; (TS22, RNA in situ) PMID:14681479; 1 more
- Wnt4: (TS23, RNA in situ) PMID:21267068; (TS22, RNA in situ) PMID:14681479
- Wnt7a: (TS22, RNA in situ) PMID:14681479; (TS22, RNA in situ) PMID:17953485; 1 more
- Wnt7b: (TS22, RNA in situ) PMID:14681479; (TS22, RNA in situ) PMID:17953485; 1 more
- Wnt8a: (TS23, RNA in situ) PMID:21267068; (TS22, RNA in situ) PMID:14681479
- Wnt9a: (TS22, RNA in situ) PMID:14681479; (TS23, RNA in situ) PMID:21267068
- Wt1: (TS22, RNA in situ) PMID:14681479
- Xpo1: (TS22, RNA in situ) PMID:14681479
- Yars1: (TS22, RNA in situ) PMID:14681479
- Ywhae: (TS22, RNA in situ) PMID:14681479
- Ywhag: (TS22, RNA in situ) PMID:14681479
- Ywhah: (TS22, RNA in situ) PMID:14681479
- Zbtb16: (TS24, RNA in situ) PMID:7623123; (TS22, RNA in situ) PMID:14681479; 1 more
- Zbtb18: (TS22, RNA in situ) PMID:14681479
- Zbtb20: (TS22, RNA in situ) PMID:14681479; (TS22, RNA in situ) PMID:17953485
- Zeb2: (TS22, RNA in situ) PMID:14681479
- Zfand5: (TS22, RNA in situ) PMID:14681479
- Zfp358 (zinc finger protein 358): (TS22, RNA in situ) PMID:14681479
- Zfp423: (TS22, RNA in situ) PMID:17953485; (TS22, RNA in situ) PMID:14681479
- Zfp503: (TS22, RNA in situ) PMID:14681479
- Zfp788: (TS22, RNA in situ) PMID:14681479

Further genes annotated to more specific terms (3):
Trerf1, Mef2a, Opn4

Structure: pretectum
Identifier: EMAPA:32778
Parent terms: part of forebrain-midbrain boundary region
Child terms with annotated genes: pretectal nucleus (5)
